GO term: RNA NAD-cap (NMN-forming) hydrolase activity
Species: Macaca mulatta
Database: Gene Ontology annotations
Description: Catalysis of the reaction: a 5'-end NAD+-phospho-ribonucleoside in mRNA + H2O = a 5'-end phospho-adenosine-phospho-ribonucleoside in mRNA + beta-nicotinamide D-ribonucleotide + 2 H+.
Identifier: GO:0110153
Parent terms: is a pyrophosphatase activity; is a catalytic activity, acting on RNA
Aspect: molecular function
Evidence codes: IEA electronic annotation

Genes annotated directly (1):
- NUDT12 (nudix hydrolase 12): enables, IEA
